Organism: Homo sapiens
Source: Harmonizome dataset COMPARTMENTS Curated Protein Localization Evidence Scores
Set type: cellular component
Association: protein-cellular component associations by integrating evidence from manual literature curation
Measurement: association by literature curation

Genes (2842):
NSRP1, OPA1, FBL, ABAT, PHACTR3, OIP5, PDK3, PDK2, PDK4, DAG1, ETHE1, NPM2, NACC1, SELENOF, KRR1, PIMREG, DUX4L6, PHAX, RAB33B, SAP30, MCL1, ACSS1, AGXT, ILF3, ILF2,
TGS1, ANKS1B, HAGH, PAXIP1, MPHOSPH8, MPHOSPH6, MGA, NUP107, XRCC5, XRCC6, MACROH2A2, MCCC1, BACC1, ELP4, ELP3, KLHDC3, ASXL2, HIRA, MMS19, SUPV3L1, EAF1, EAF2, FOXF2, RDM1, MEAF6,
ZNF655, PC, WDR12, H6PD, SSRP1, MPHOSPH10, NXF2B, EXOSC10, EEF1A1, CALR, ZFHX3, TRIM8, NFYC, NFYB, NFYA, SKIL, AEN, PDHA2, PDHA1, ERCC6, MRPS17, FMR1, RGS2, MRPS9, H1-3,
H1-1, H1-5, GTF2H3, GTF2H2, GTF2H1, GTF2H4, ALDH1B1, BLOC1S1, NCOA6, TRAIP, FANCG, FANCE, FANCC, FANCB, FANCA, FANCM, FANCL, HSPD1, TYMS, AFF4, AFF2, PHF20, RPAIN, PNO1, RPAP2,
INSM1, POGZ, TP63, MARS2, CRNKL1, SUPT5H, CHCHD4, TSPYL2, RRP1, RRP8, PPID, PPIB, TDP2, RBM27, RBM25, ARL2, MLXIPL, SRSF10, TEFM, HNRNPR, C1QBP, MKNK2, MAPT, SUPT4H1, EED,
PDHX, PDHB, SGF29, DROSHA, CDCA8, RELA, KLK6, NOAZFP, TEX10, PATL1, GPS2, WBP4, MORF4, TGFB1I1, MRPL11, MRPL12, MRPL13, MRPL18, NBN, DIS3, ADARB1, GFER, ALKBH7, SNW1, PINX1,
AEBP2, SOD2, SOD1, INO80, NUP153, FOXRED2, CTC1, ANP32E, CTCF, SFR1, OGT, FOXE3, SKI, PHF8, PHF6, PHF2, RPS25, ATRX, CHMP1A, SNAPC4, APBB1, WDR5, WDR4, CHRAC1, RNASET2,
HSD17B8, PRMT2, PSKH1, CBX8, CBX7, CBX4, CBX3, ACADSB, ERCC8, ERCC1, ERCC2, ERCC3, ERCC4, MRPS16, MRPS15, MRPS14, PRIMPOL, CASP8AP2, OS9, ABL1, HNRNPK, HNRNPF, TADA1, TADA3, HIPK2,
GAR1, AHCTF1, ARL2BP, DCAF7, POLR3F, POLR3G, POLR3D, POLR3E, POLR3B, POLR3C, POLR3A, POLR3H, URI1, EEF1G, RPL3, FEN1, SCX, PRKDC, TWNK, REST, PHF21A, VPS25, CCAR2, MRPS18A, MRPS18B,
MRPS18C, MTREX, DNAJC10, ZMIZ2, DHX15, DGCR8, HSPA1B, HSPA1A, ELP1, DKC1, GCOM1, MEN1, TADA2A, CNOT12, DHFR2, UHRF1, DSCC1, RB1, NUDT16, GATAD2A, ARL4A, DNA2, SPOP, S100A16, SYNE1,
SYNE2, OTC, DAPK3, DAPK2, MYBBP1A, CERKL, HDAC1, HDAC3, HDAC2, HDAC5, HDAC6, HDAC9, HDAC8, TFB2M, HDAC11, HDAC10, RSL1D1, POLE3, ZNF703, ZC3H14, DHX9, NUP98, NUP93, PHLDA1, SMAD3,
PLRG1, TCEA2, LEO1, RBMXL1, PNN, CHFR, MECOM, CLIC4, CDC5L, SBDS, NSUN2, NSUN4, PAGR1, BRD8, BRD4, BRD1, SRRM1, SRRM2, PLSCR1, OGDH, MAU2, CSNK1A1, GFI1B, MAGEA2B, NPAT,
LMNA, BDH1, COIL, RUNX1T1, SPTBN4, MRPL39, RPA4, RPA1, RPA3, RPA2, RREB1, PRF1, MACROH2A1, NMD3, MSL2, POLDIP3, SAP130, ALAS1, MORC3, DFFA, DFFB, MRPL43, MRPL42, MRPL49, MRPL48,
NEK6, PYHIN1, SARNP, MRPS28, MRPS26, MRPS24, MRPS22, MRPS21, JMJD6, TBPL1, ME3, ME2, ATP5F1B, CLPX, CLPP, KRT18, NDUFA13, DIABLO, CLK2, CLK3, ZNF473, TRRAP, TAF7, TAF6, TAF5,
TAF4, TAF3, TAF2, TAF1, TAF9, ARFGEF1, FIGLA, LIN28A, KIF4A, WDR74, PRPF3, PRPF6, PCF11, PDGFRB, SMNDC1, AGRP, ACSM1, TRIM27, TRIM22, PSPC1, WDFY3, SLC27A2, AK2, EXOSC9, BCKDK,
EXOSC2, EXOSC3, EXOSC1, EXOSC4, EXOSC5, NOC2L, IFI16, USP22, ERP29, MTG2, MTG1, MAEA, FBLL1, SP100, PARG, PARN, DDX5, DDX1, ZNF217, IPO5, STOX1, NIFK, TST, DDX39B, ACTB,
NOP58, CBFA2T3, SHMT2, SUPT7L, PIN1, PIN4, ZBTB1, MED30, CASC3, FGF13, TFAM, GEMIN7, RAD1, ZC3H8, ERAL1, GCM1, MMUT, MED23, ALDH2, RPRD1A, RPRD1B, ZNF66, NONO, PARP1, ANKRD2,
RCC1, RCC2, ABCD3, TIMM50, MSL3, THEM5, AKAP8L, CCNH, PIAS2, GEMIN6, GEMIN4, GEMIN5, MCRS1, SLX1A, EIF3E, NOL11, GRSF1, CBR4, NXF1, NXF2, NXF3, USPL1, CPOX, HYOU1, GATM,
CSTF2, SYMPK, CDC14C, CDC14B, UCHL5, PRELID1, SETD1A, SETD1B, HNRNPH1, HNRNPH2, WARS2, WRN, RPRD2, KLHL20, POLE, CREB3, NUDT21, SPIN1, LAS1L, MICU2, MICU1, RBM15B, YEATS4, STN1, NELFB,
NELFA, NELFE, XPO1, XPOT, GIT2, SPARC, NFRKB, MSL1, NOLC1, DPY30, DBH, TAF5L, DBT, MED1, MED4, MED8, TCF3, PRDX5, PITX2, TOPORS, ACADS, KAT2B, KAT2A, ACADL, ACADM,
NFE2, RCN2, RCN1, CIRSR, PRPF19, POLR1C, POLE2, ELL3, ELL2, HSPE1, DHRS2, TPR, HRC, ECHS1, TOR2A, SET, TP53, POLE4, FBXL4, PITRM1, TOP2B, TOP2A, SDAD1, NUMA1, DGKQ,
TXNDC12, DDX54, CENPF, CENPW, DHX30, DHX33, EZH1, EZH2, ATAD3A, NDUFB7, PHB1, KANSL3, KANSL2, KANSL1, RBM39, TP53INP1, TP53INP2, ANG, C6orf89, CLN6, MRM2, RAD51, CORO2A, STK35, STK38,
PHF5A, UTP4, SNF8, BRPF3, BRPF1, SP3, ATG4D, VCX, DNAJA3, MRPL27, MRPL20, MRPL28, MYO1C, WRAP53, CHD4, CHD7, CHD6, CHD8, GRPEL1, CDC73, HSP90B1, BRF1, CDK12, CDK13, DDX20,
AFF1, STOML2, DAXX, GET3, UBE2I, C1D, RNF4, RNF2, PRPF40A, ACTR8, ACTR5, PELP1, SINHCAF, URB1, RUVBL1, RUVBL2, ZNF346, RPS3A, YY1, PLK3, PCGF2, IVD, TAF1B, CBY1, CPSF7,
CPSF6, CPSF4, CPSF3, CPSF2, CPSF1, MDM2, SRP68, ERP44, OXCT1, MTA2, POLR3GL, FBXW7, ETFA, ETFB, TOR1A, TOR1B, PYM1, KAT8, KAT5, KAT7, PRODH, ASCC1, KIF20B, MKI67, ATF7,
MDFIC, SENP3, BHLHE40, PPP1R8, NAA15, NDUFA8, NDUFA9, BIRC5, EIF6, FMN2, GFI1, HINFP, PSIP1, SCAF8, RBM4, RBMX, ALYREF, MTERF4, SIRT1, SIRT7, SIRT6, SIRT5, SIRT4, KDM6A, NAGS,
SWI5, CIITA, ATN1, ACIN1, DLAT, NEU4, NEU1, MED11, MED12, MED13, MED14, MED16, MED17, MED18, HMGA1, APTX, APEX1, KMT2B, KMT2A, KMT2E, ZNF713, LRPPRC, PML, NCBP2, NOL9,
NOL8, NOL3, HSD3B1, DLD, NUDT1, ABCF1, LRCH4, OGG1, NCOR2, NCOR1, LMO4, PSMC5, WT1, EDEM2, PHB2, SPIDR, NME4, MATR3, THRAP3, COLGALT1, RCHY1, SQSTM1, EPC1, EP400, WTAP,
MED7, RNF169, P4HA2, P4HA1, FDXR, MRPL51, ATXN7, ATXN1, RNPS1, MDH2, TERT, PNMA1, SRP19, DMAP1, FTO, ATXN7L3, SUZ12, SON, SUV39H1, GLUD1, ISG20, PDIA5, PDIA4, CXXC1, MAGEA2,
THAP7, TRIM16, DDX42, ATXN2L, HMGCL, PPARGC1A, PPARGC1B, RBPJ, GCDH, DMGDH, NEK11, CD1E, IKBKE, DYRK1A, MTDH, EPAS1, H1-0, FIGNL1, PNPT1, PRPF31, CTR9, MRPL41, ELL, NPM1, WDR82,
E4F1, USP28, SMN2, POLA1, SMN1, MED29, MED21, MED20, MED22, MED24, MED27, TRIAP1, PARP2, ALDH4A1, RBM11, RBM14, RBM19, RBBP6, MMS22L, STAU2, SMARCAD1, MRPL58, TRAP1, RCOR1, TIMM23,
STRA13, ELF4, SERPINH1, HLCS, FRG1, FLT3, BOP1, SRSF6, SRSF1, SRSF2, SRY, LORICRIN, NTRK1, SAP18, NHP2, AKAP17A, AKAP8, GZF1, NUCLEOLIN, GUK1, ATR, SYCP2, NSMCE2, RRP36, NDUFS1,
ZRANB3, DNMT3A, SNRPC, DDX47, PTEN, HINT1, E2F6, U2AF2, TBP, SLX4, RTCA, ACOT8, RBBP7, RBBP5, RBBP4, MIER1, TENT4B, H2AB1, MLLT1, MLLT3, OASL, PEX2, PEX5, PEX7, POMC,
RPS13, RPS10, RPS15, RPS14, RPS19, CENPS, EIF4A3, TFPT, FAAP20, LRWD1, MBD1, REXO2, ZBTB16, TRIM69, KIN, NDUFA10, CLEC3B, INO80E, INO80B, INO80C, TAF6L, MAX, ERI1, UTP20, FPGS,
TBL1X, SUB1, ANXA11, MRPL3, MRPL9, DEDD2, CIAPIN1, PA2G4, UQCC2, POLR2E, POLR2D, POLR2G, POLR2F, POLR2A, POLR2C, POLR2B, POLR2L, POLR2I, POLR2H, POLR2K, POLR2J, SIN3A, SUMO1, SUMO2, TOR3A,
ING4, ING5, ING2, ING3, ACP2, AIFM1, DEPDC1, ENY2, ICE2, ICE1, CDK2, CDK4, CDK7, CDK8, CDK9, SUPT3H, RPL11, TOP3A, MORF4L2, TBL1XR1, NUP205, ECI2, ECI1, RTF1, JAZF1,
POGLUT1, FANCF, ADAR, SF3A3, CCNT1, OAT, CHTOP, COP1, RFWD3, MNAT1, SART3, FAAP24, RNF20, MYOC, TAF8, DDX11L8, MYO6, NELFCD, ATP5PB, TOPBP1, XRN2, POLD3, ORC4, ORC5, ORC2,
ORC3, ORC1, ALKBH5, MRPL36, MRPL37, MRPL34, MRPL35, MRPL32, THOC1, RECQL5, BCKDHB, BCKDHA, RBM4B, CHEK2, CHEK1, GCFC2, CS, VCX3B, PPP1CB, PPP1CC, PPP1CA, CREBRF, SETX, PBRM1, DDX11,
DDX18, TRIP12, ERLEC1, SFPQ, LSG1, FASLG, FYTTD1, METTL3, HCFC1, RPF1, POP1, POP5, NCAPD3, ZNF350, SMC3, SMC2, SMC5, SMC6, COASY, STRN3, CYCS, DDX3X, MYC, MYB, ALOX5,
HADH, KGD4, MRPS33, LSM10, CCND1, CCND2, TAF13, TAF12, TAF11, TAF10, TEP1, MAPK7, PAF1, KAT6B, KAT6A, L3MBTL1, HJURP, ACTL6A, HSPA8, CEP89, CEP85, TOP1, FOXC1, SRPK1, PES1,
SKIC8, TONSL, MED26, BLM, ZPR1, RPS7, RPS6, RPS2, RPS9, ZMYM2, ASH2L, MIPEP, CREBBP, TAF9B, SF3B1, RLIM, CWC22, JADE3, JADE2, JADE1, SHQ1, SUOX, NOC3L, H2AB3, H2AB2,
ZNF224, HTRA2, ZG16, BAGE3, SATB1, PIP5K1A, PHF12, UBN1, ADPRS, AK6, BRIX1, FLAD1, HAT1, RRS1, USP3, USP7, NOM1, TCOF1, CKS1B, CRTAP, PHOX2A, PHOX2B, CFD, NR1D1, NR1D2,
TIMM44, RAD9B, RAD9A, ERGIC2, CALM2, CALM3, CALM1, LYAR, MYDGF, HOXA11, TDG, PDK1, LNPEP, DDIT3, ATP5F1C, KDM1A, PSMB9, PSMB8, PSMB7, PSMB6, PSMB5, PSMB4, PSMB3, PSMB2, PSMB1,
NACC2, BEX1, COL14A1, STS, PPP3CA, PPP3CB, SMPD1, PDSS2, PDSS1, FKBP14, FBXO11, FBXO17, BCLAF1, H2BC26, MAP1S, WNT3, WNT1, WNT6, WNT4, PCNA, NDEL1, PCSK2, PCSK1, PCSK6, PCSK5,
CCNA2, CCNA1, RSRC1, CASQ1, TIMP1, XRCC1, XRCC4, OPTN, HES1, ELP2, ASXL1, ZNF415, ACTN2, ACTN1, ACTN4, EZR, TFAP4, FOXF1, MMAA, MMAB, RNGTT, FECH, PHYH, NOTCH4, NOTCH1,
NOTCH2, NOTCH3, SNRPD3, SNRPD2, SNRPD1, LGMN, EHMT1, EHMT2, AGPS, GPC1, GPC2, GPC3, GPC4, GPC5, GPC6, NSD2, ANAPC1, ANAPC2, ANAPC5, ANAPC4, ANAPC7, PSMD14, PSMD11, PSMD10, PSMD13,
PSMD12, MOB2, RFC2, PPA2, NLE1, DCN, THRB, THRA, TAF4B, INTS11, MLYCD, IFI30, COL27A1, H1-4, H1-2, DEFA1B, SMARCC2, SMARCC1, YBX1, NCOA2, NCOA1, RIF1, ERO1A, ERF, HAND2,
IPMK, PGR, UBA52, FANCI, CA5B, CA5A, HNRNPA3, HNRNPA0, HNRNPA1, CTSK, CTSL, CTSA, CTSB, CTSD, CTSF, CTSS, CTSV, PDPR, PDP1, PDP2, UBA2, PWP2, PWP1, GNS, JARID2,
IP6K2, IP6K1, KATNBL1, NR5A2, NR5A1, PDGFC, NR6A1, FXR1, VWF, NUDC, DEFA6, DEFA5, DEFA4, DEFA3, DEFA1, PROS1, INTS12, INTS10, TXN2, AGAP2, BASP1, PPIH, PPIG, RASL11A, RBM28,
COL9A2, COL9A3, COL9A1, RRM2, RRM1, TSR1, TF, SRSF11, SRSF12, RAN, USP36, FGG, FGA, FGB, ALDH5A1, HNRNPL, ABCB8, SNRNP200, ZNF274, MAML2, MAML3, MAML1, TEAD3, TEAD2, TEAD1,
TEAD4, MAPKAPK5, MAPKAPK3, MAPKAPK2, CCDC106, XBP1, KDM2A, FOXM1, UBTF, CDCA5, MUC7, RSF1, MUC4, HDGF, ZNF593, IGF2, IGF1, CYP27A1, NTF4, NCAPH2, MAD2L2, GALNS, EGR1, MLIP, PRDM9,
COL1A2, WAPL, AADAT, COL6A1, WBP2, COL6A2, LRRK2, MRPL10, NFKB1, NFKB2, DDX24, TUT4, BMS1, MRI1, AUH, NFATC1, NFATC2, SRRT, ALKBH2, ALKBH3, COL17A1, CDKN2AIP, HELQ, CLSPN, FOS,
ZNF143, ZNF146, MAGOH, SOD3, NANOG, MAPK3, MAPK1, MAPK8, MAPK9, STAT5B, STAT5A, ANP32A, PRIM1, PRIM2, MUC19, MUC17, MUC16, MUC15, MUC13, MUC12, AGXT2, DAB2, WNT7A, WNT7B, NASP,
MUCL1, HCLS1, KRI1, C2CD4B, RPS26, RPS23, SNAPC3, SNAPC2, SNAPC1, SNAPC5, TMSB4X, VHL, WDR3, HSD17B4, SLC29A2, GNL3L, RFC5, RFC4, RFC1, CBX6, CBX5, CBX2, CBX1, ERCC5, MRPS12,
MRPS11, ZFPM2, NIPBL, BCL2L1, SLAIN2, ARG2, ARPP19, HNRNPU, HNRNPM, HNRNPC, HNRNPD, SRP54, SPATA2, H4C3, H4C2, H4C1, H4C6, H4C5, H4C4, H4C12, H4C11, H4C9, H4C8, H4C13, CTBP1,
CTBP2, GTF3C1, GTF3C6, GTF3C5, GTF3C4, GARS1, PINK1, ABTB1, RPS6KB2, XAB2, POLR3K, HSPG2, FOXJ2, HMGCS2, DEFB4A, HPX, EEF1D, RPL9, RPL4, RPL5, ACO2, ZNF622, PRM1, PRM2, CAMK2D,
CAMK2G, CAMK2A, CAMK2B, JAK2, PTF1A, KLF4, KLF1, RARA, RARB, MCM8, CCAR1, ZFPM1, NOP14, EDF1, SUPT16H, NUP214, NOP53, RPP40, PF4, MXI1, PDE2A, AHR, TADA2B, NR2C2AP, GPBP1,
UHRF2, KNL1, FHL2, RAD51C, RAD51B, COL21A1, TP53BP1, KLHL7, DDB2, BMAL1, PRKCSH, PSMD8, PSMD5, PSMD4, PSMD7, PSMD6, PSMD1, PSMD3, PSMD2, KDM7A, YEATS2, TUBB, HDAC4, HDAC7, CDT1,
POLD4, CEBPB, MAN1A2, RARG, MALT1, COL18A1, STON2, RGS14, RGS12, UTP3, HIF3A, RNF111, XPC, B2M, PSAP, NOP2, SMAD9, SMAD5, SMAD7, SMAD1, SMAD2, F10, TCEA1, CNPY3, APP,
RFX3, KERA, PUM3, NSUN5, ZSCAN4, SUPT20H, AKIRIN2, PRKACB, SCAF11, GTF2F1, GTF2F2, H3-5, H3-3B, H3-3A, MYF5, MYF6, MYOD1, H1-7, ATP5F1A, ACOX2, ACOX3, ACOX1, SPG11, FOXH1, STAT6,
SPTBN1, PHC1, PHC3, PHC2, H2AX, H2AZ1, NCAPG2, GLB1, PYCARD, UBE2D2, UBE2D3, UBE2D1, APOE, APOB, NUFIP1, FBXO32, ALAS2, CDCA7L, COL28A1, MRPL40, NGF, WDHD1, HP, AURKB, ACADVL,
LMNB1, HS3ST1, NFS1, ACD, ATP5F1E, ATP5F1D, CLP1, SPATS2L, NGFR, ACAA1, COL11A1, COL11A2, FUS, SMARCE1, OMD, RORC, RORB, RORA, KPNA7, KPNA5, KPNA4, KPNA3, KPNA2, KPNA1, LIG4,
LIG1, LIG3, CSPG4, CSPG5, PSMA3, RIOX2, KARS1, ELANE, SNRPB2, FOXO1, CBLIF, PRPF8, PRPF4, AGRN, TRIM28, GNPAT, UTP11, CANX, GTF3A, MAPK14, MAPK10, MAPK11, MAPK12, USO1, MRTO4,
ESCO1, AK9, TBCA, TULP3, PSMB10, PAOX, SKP2, SKP1, TFIP11, H3C2, H3C3, H3C1, H3C7, H3C8, H3C4, H3C6, H3C12, H3C10, H3C11, PRRX1, TXNL4A, SLC7A5, IPO4, NRBP1, CMPK1,
RAD21, ALDH6A1, NR2E1, NR2E3, PAFAH1B2, F13A1, NOP56, ETS2, ETS1, JUN, REV1, NPAS2, SNRNP40, PURB, PURA, TIMM10B, UBB, UBC, MED31, H2AC25, FGF18, TMX1, COL22A1, H3-4, COL5A2,
COL5A3, COL5A1, DUT, ASAH1, TFDP2, TFDP1, MIS18A, ZBED1, HARS2, PTBP1, RFC3, ANKRD1, PDGFA, PDGFB, LONP1, PDGFD, GATAD2B, CHAF1A, CHAF1B, TK2, IPPK, PTPN2, PTPN6, PSMA2, PSMA1,
PSMA7, PSMA4, PSMA5, FOXO3, FOXO4, CCNC, CCNO, CDC25C, CDC25B, CDC25A, A1CF, ACAN, POT1, PIAS1, PIF1, SMG6, GRWD1, HMGB2, HMGB1, KIF18B, EIF3A, BARD1, DBF4B, DNAJB9, SGSH,
SAE1, POLR1F, HOMEZ, COL12A1, RBM8A, CASK, TTF2, TTF1, POU5F1, MRGBP, CPT2, CDC27, CDC26, CDC20, LIN54, LIN52, PPP1R12A, PPP1R12B, NEDD4L, MMP14, MMP16, MMP11, TCN2, BANF1, AMACR,
ERAP1, DDX52, DDX50, DDX56, EGLN3, EGLN2, HSD17B10, FAAP100, GTF2A1, GTF2A2, CSTF1, CSTF3, BPTF, ACSM2B, RBX1, JMJD1C, WNT5B, WNT5A, HNRNPUL1, TXN, TCF12, POLG, POLB, PSMD9, POLI,
POLH, CDC23, NLRP5, NAGLU, POGLUT2, SNX15, CTDSP2, P3H2, NEUROD1, STAG2, STAG1, HMGA2, HAX1, UPF3B, HACL1, IQSEC1, APOA1, XPO5, XPO6, TBL3, MED6, MDN1, UTP18, PRDX3, PITX1,
MMRN1, CSTB, ACAD8, GALC, SMARCB1, MAFK, MAFF, MAFG, GPRC5B, KMT5C, SMC4, TRAF6, PABPN1, POLR1A, POLR1B, POLR1D, NR2F6, NR2F1, NOCT, SNAI2, HRG, SUGP1, COL25A1, MAP3K7, KMT5A,
RRM2B, FARS2, MASTL, CCDC86, SDC1, SDC2, SDC3, SDC4, ERAP2, SNRNP70, IDH3B, IDH3G, TXNDC16, VEGFA, VEGFC, VEGFB, COL2A1, ARID5A, CENPO, CENPN, CENPK, CENPI, CENPH, CENPU, CENPQ,
MIF4GD, DHX38, CABIN1, ARSH, ARSK, NR4A2, NR4A3, NR4A1, UGGT2, UGGT1, P4HB, TENM2, TENM1, RXRG, RXRA, RXRB, FTSJ3, RAD52, RAD50, INTS3, INTS2, INTS1, INTS7, INTS6, INTS5,
INTS4, TPP1, INTS9, INTS8, SUMF2, SUMF1, SURF2, SURF6, UTP6, MAP2K3, MAP2K6, PSMF1, TBXT, CSNK2A1, ETV4, ETV6, SP1, GOLIM4, ZC3H15, XPA, GPT2, HMG20B, CREB1, LARP4B, TUBG1,
MRPL23, MYO16, MYO10, SMAD4, DR1, TERF2, TERF1, CHD3, CHD5, CHD9, CAPG, PRDM16, MPG, POLRMT, MCPH1, REPIN1, BCAT2, RRP1B, NOVA1, BRF2, RRP12, RRP15, ACAT1, ACAT2, FN1,
PRKAA2, ITGB3BP, DDX23, DDX21, DDX28, SPEN, TIMM8A, TIMM8B, NT5M, PTCD1, NMNAT1, H2BC18, H2BC21, COQ3, HBB, MUC20, MUC21, MGMT, RNF8, IDUA, COL15A1, CDKN1B, CDKN1A, S100A3, URB2,
GMNN, LUM, KIF2B, ENSA, BRCA1, BRCA2, KIF23, SMURF1, SMURF2, SYCE3, GTPBP4, TIPIN, PLK1, PLK4, POLQ, PCGF5, ZBTB33, ZBTB32, SMC1A, TRIM41, PFDN2, F2, F9, HMGN5, EFTUD2,
DBF4, CCNE2, CCNE1, TRDN, DNAJB11, WWTR1, BMAL2, GABPA, TIMM9, NOC4L, ISCU, GLIS2, SERPINF2, SREBF2, SREBF1, CUBN, DIMT1, RPS6KA1, RPS6KA2, RPS6KA3, RPS6KA5, RPS6KA6, MINPP1, GANAB, CD74,
PPP2R3B, LEFTY2, TJP2, CHCHD1, PNKP, PRLR, CTDP1, H4C16, WDR55, MBTPS1, TLK2, TACC2, KIF20A, RPL36, RPL34, RPL35, ATF4, ATF6, ATF1, ATF3, ATF2, SENP5, SENP2, SENP1, F7,
INS, TRA2A, BAAT, DNTTIP1, DNTTIP2, CD2BP2, ARSG, ARSI, PMF1, GCKR, NAA16, NAA10, UBE2C, UBE2T, HIBADH, HAUS7, H2BC5, H2BC6, H2BC7, H2BC8, H2BC1, H2BC3, H2BC4, H2BC13, H2BC14,
H2BC15, H2BC17, H2BC9, H2BC10, H2BC11, H2BC12, TNFAIP1, COL26A1, EBNA1BP2, D2HGDH, H3C13, H3C14, H3C15, REL, RBM5, CAT, CAD, ARSD, ARSL, ARSF, ARSA, ARSB, HEXA, HEXB, ARSJ,
OGN, MRE11, TGFB1, TGFB2, TGFB3, MTERF2, MTERF1, VRK1, NR2C2, NR2C1, HSPH1, FBXO5, TAL1, YWHAZ, SIRT2, KDM6B, TNFSF13, TNFSF12, CCT5, STAG3, CROT, ASPH, CTNNB1, IMP3, IMP4,
TFB1M, KHSRP, TIMELESS, FANCD2, EP300, MED10, MED15, SLC30A5, ESRRA, ESRRB, RPP38, NSMF, RPP30, COL8A2, COL8A1, NCBP1, ZNF45, LIN37, NOL4, NOL6, CDC45, CDC40, HSD3B2, NUDT9, COL16A1,
MEF2C, MEF2A, APOA4, APOA2, TTN, PQBP1, SLBP, HIF1A, PRKAB2, PAX4, PAX6, PAX8, NRBF2, PEX14, GHRL, MTTP, HBA1, MUC5B, HADHB, HADHA, LRRC59, LMO2, ATPAF2, LARS2, PSMC1,
PSMC2, PSMC3, PSMC4, PSMC6, SAP30L, COLGALT2, MCM7, MCM6, MCM5, MCM4, MCM2, PKMYT1, VDR, SART1, ZBTB42, TREX1, MRPL55, MRPL52, FDX1, NF2, ATXN3, NIBAN2, SNRPA1, USF1, CCNB2,
CCNB1, TCF7L2, CASP6, CASP7, CASP3, AKT1, HYAL1, SRP14, NCF2, GLYAT, SMARCD3, SMARCD2, TNKS, SERPINE1, SOX18, SOX17, MCCC2, HES5, HES6, KPNB1, HGF, SLU7, WNT3A, LSM2, SMUG1,
OSBP, MCEE, PDIA3, CRBN, MUC2, MUC1, MUC6, TSG101, CXXC5, HOMER2, THAP2, FABP1, PPP1R9B, SCMH1, BTD, PRELP, SCGB3A2, TXNDC2, TXNDC5, PRMT7, PPBP, NUP50, NUP54, TRIM33, JUNB,
PPARG, PPARD, PPARA, DDB1, H4C15, H4C14, N4BP1, HEATR1, DEDD, GNL3, GNL2, ADHFE1, H1-10, SDR9C7, CLU, KNG1, ASF1A, ASF1B, IDH2, IDH1, PALB2, QARS, CUTC, ARFGAP2, PPP3R1,
SCG3, BYSL, GIP, GPR162, BNIP3, GLS2, TERF2IP, ESRRG, ZNF506, NUAK1, POLA2, NR1H4, NR1H2, MED25, SEPTIN7, SEPTIN2, ALDH7A1, ZCCHC7, ARID3A, RAE1, MUTYH, BTN3A3, GRHL1, NR3C2, NR3C1,
DTL, SUCLA2, ALB, RRN3, P3H4, P3H1, BCAR1, DEFB103B, DEFB103A, SOX2, CRTC1, NUSAP1, NR1H3, COL20A1, GOLGA3, RAD23B, CAMK4, COL7A1, COL4A6, COL4A5, COL4A4, COL4A3, COL4A2, COL4A1, HIBCH,
MCM10, SIX1, FAM32A, MYBL2, TUFM, PSMA6, LYRM4, SRSF5, SRSF4, SRSF7, SRSF3, SRSF9, SF3B3, PLAUR, COL19A1, HNF4G, HNF4A, CRY1, WEE1, DNAJC8, DNAJC3, ATM, TAOK2, SERGEF, TOP1MT,
HBA2, ERBB4, CDC16, DPF2, SNRPN, SNRPB, SNRPA, SNRPF, SNRPG, SNRPE, PRKAG2, NCAN, DDX46, ELAVL1, HINT3, COL10A1, E2F5, E2F4, E2F3, E2F2, E2F1, SNORA25, PYCR1, U2AF1, GTF3C3,
GTF3C2, RBBP9, RBBP8, RBM34, NARF, PPP2R5D, FOXD3, THUMPD3, NKX2-2, NKX2-1, CDC6, CDC7, TINF2, DMP1, TLE3, TLE2, TLE1, TLE4, CRAT, MBD4, MBD3, MBD2, REXO4, DEFB1, STAR,
VEGFD, FIGN, IRF3, IRF2, IRF1, IRF7, IRF9, ZBTB17, ZBTB18, TRIM68, NRF1, PARK7, GUSB, MAD2L1BP, IDH3A, DAO, COL11A2P1, COL1A1, AASS, FAR1, FAR2, GAS6, SMARCA2, SMARCA4, SMARCA5,
COL6A3, CUL1, CUL2, SP140, NR1I3, NR1I2, SIN3B, GLA, GLS, ZNF638, UBLCP1, CDK1, PRKCA, PRKCD, PPIL2, RPL13, RPL18, RPL19, KAT14, DMC1, CENPC, CENPA, CENPP, ARID4A, DGUOK,
SSBP1, COL23A1, BAZ2A, CYP11A1, SPRTN, LEF1, IVNS1ABP, BMI1, GHRHR, SF3A1, SF3A2, ARNT, CCNT2, APOBEC1, PLCB1, ESR2, ESR1, TBX5, A2M, BDP1, HNRNPA2B1, PCBP2, PCBP1, LZTS1, AR,
RARS2, NDUFAB1, IWS1, TIMM13, TIMM10, MYOG, RNMT, YARS2, EGF, STK24, KDM4A, CRACR2A, PSME2, PSME3, PSME1, GRHPR, FURIN, MIS18BP1, NOP16, CDKN2A, GSR, TATDN2, IDS, NFATC3, SORL1,
POLD1, POLD2, NUB1, ID1, ORC6, NR0B2, NR0B1, PCK2, PPOX, NLK, ELOA, ELOB, ELOC, PPM1E, PPM1A, GINS2, GINS1, GINS4, VCX3A, SOCS7, VPS72, PGRMC1, POLR1G, RING1, FMR1NB,
GTF2E1, GTF2E2, MUC3A, FOXK1, METTL1, FDX2, PDPK1, ZNF687, POP7, LTF, TXNRD2, TXNRD1, UBE2E1, MCM3, POU2F1, PCCB, PCCA, SIVA1, KIFAP3, MBIP, COL13A1, GPX1, ANAPC11, ANAPC10, SPC24,
MRPS35, MRPS31, LSM11, GATA6, GATA4, GATA5, GATA2, GATA3, GATA1, RPS27A, FH, TAF1C, TAF1A, F5, F8, CLOCK, AATF, ABHD14B, KDM4C, CARM1, SERPING1, LY6K, SERPINA1, THBS1, HSP90AA1,
SCP2, ACTL6B, HSPA5, HSPA9, PPP2R2A, GC, NTHL1, DAP3, SRPK2, NDC80, GCG, GCK, PROZ, PROC, DLST, SNAPIN, PAPOLA, SLC25A5, IARS2, VDAC2, VDAC1, RPL21, ACSL5, AP1AR, DECR1,
EMG1, ZMYM4, COL3A1, GTF2B, DHFR, RSPH4A, ATRIP, HUS1, SF3B5, SF3B4, SF3B2, FMOD, FMO1, SRGN, STX16, ESCO2, GOT2, BCAN, HEYL, DUSP4, DUSP7, DUSP6, DUSP3, RBL1, RBL2,
HEY2, HEY1, TMLHE, SP110, SUMO3, PDS5A, PDS5B, SPI1, RAD17, LDB1, LIN9, COL24A1, CDV3, GORAB, POLG2, FKBP6, GM2A, SNU13, PANK2, GPX7, GPX8, YAP1, HPSE, ARID1A, SUDS3,
SAPCD2, MDC1, NHLH2, RPL10A, USP1, TGIF2, TGIF1, BGN, ETFDH, NIN, DARS2, STAT3, STAT2, STAT1, PLG, SUCLG2, SUCLG1, ALDOA, HAO1, FZR1, CPS1, NFIB, VCAN, NFIC, CAVIN1,
SYCE1, CASQ2, DLX5, TNKS2, ZCCHC12, RPS24, FXN, CITED2, AK3, LONP2, CIB1, MSH4, TRMT10C, TCF4, TCF7, POLR1E, MIXL1, POLR1H, PRELID2, BCHE, GBA1, SDF4, SYCE2, RPS19BP1, SCARB2,
TCF7L1, TP73, SDHAF3, MLH3, MLH1, NKX2-5, ACHE, NEXMIF, SCRT2, RUNX2, RUNX3, MSH2, MSH3, MSH5, MSH6, PRKRIP1, RANGRF, PRELID3B, PRELID3A, IGF2R, HOXA10, ZNF830, HOXB13, MEIS1, POU4F1,
RBPJL, CALCOCO1, H1-6, GTF2H5, LHX3, ZNF496, LYN, YWHAB, PPIF, MAP2, TBX2, TTC21B, ZNF335, TEX11, TEX12, ZEB1, GTF2A1L, ZCCHC17, NFATC4, ALKBH1, NRIP1, HELT, KANSL1L, ANP32D, BUB1,
HUS1B, CREG1, TAF7L, PLAAT1, SRA1, RCOR2, EME1, SALL1, HSPA1L, ABT1, RESP18, ARNT2, LRPAP1, SMAD6, RAD21L1, TXNIP, TFAP2D, REC8, MRPL47, NEK2, LMNB2, PLA2G4C, ONECUT3, MTOR, HMOX1,
CREM, ACSM3, TRIM24, INCENP, SUN2, POU3F2, POU3F1, PUS1, NPAS4, TFDP3, PIAS4, EIF3L, MED12L, HOXD12, CLN5, SS18L1, GGN, ASCL3, MED9, PRDX1, EYA3, MAFB, SNAI3, DEAF1, SETD3,
RNASEL, CENPE, ZNF768, KMT5B, HAND1, ETV3, CACYBP, PBX2, PBX3, PBX1, LBX1, UBE2B, MRO, RNF6, HIPK3, HIPK1, SMC1B, CRX, SGO1, MTA1, COX17, TDRD7, ATF5, BUB1B, BSX,
UBE2A, MIDN, MED19, GUF1, EDEM3, SKOR1, EPC2, MRPL57, TBX15, UTP15, GBF1, AOPEP, HORMAD1, PDLIM1, RYBP, SUV39H2, DACH1, ZFP57, FIP1L1, PTGES, H2AC11, E2F7, RCL1, SNORA29, NPM3,
AJUBA, ECSIT, CCNB1IP1, RNF212, MED28, FGF22, CD4, ZMAT3, ZNF326, SRF, SYCP1, PKNOX1, MED13L, DNMT3B, DNMT3L, E2F8, ZZZ3, TOLLIP, CDX2, IRF4, SMARCA1, OLA1, ITFG2, MSX1, MSX2,
RERE, DMBX1, PRKCZ, SETDB1, OXR1, SMCHD1, TRMT5, DTYMK, GSC, PTPRN2, IDE, GLI2, GLI3, GSTK1, BARX2, SYCE1L, ITPR3, ITPR1, WBP11, POP4, HNF1B, POU2F3, TAF1L, HSPA2, RDH5,
RPL23, HR, SEM1, CCNL1, BAZ1A, ADD3, MTF2, CARF, GMCL1, LDB2, TPT1, SATB2, PHF19, ALX1, ALX4, BCL11A, PROP1

Gene list: membrane-enclosed lumen
The enclosed volume within a sealed membrane or between two sealed membranes. Encompasses the volume enclosed by the membranes of a particular organelle, e.g. endoplasmic reticulum lumen, or the space between the two lipid bilayers of a double membrane surrounding an organelle, e.g. nuclear envelope lumen. (Gene Ontology, GO_0031974)
